Organism: Xenopus tropicalis
Source: Gene Ontology annotations
Aspect: molecular function
Evidence codes: IBA biological aspect of ancestor

Genes annotated directly (1):
- cmpk2 (cytidine monophosphate (UMP-CMP) kinase 2, mitochondrial): enables, IBA

Further genes annotated to more specific terms (3):
- dtymk (deoxythymidylate kinase)
- cmpk1 (cytidine monophosphate (UMP-CMP) kinase 1, cytosolic)
- ak8 (adenylate kinase 8)

GO term: deoxynucleoside phosphate kinase activity, ATP as phosphate donor
Catalysis of the reaction: a 2'-deoxyribonucleoside 5'-phosphate + ATP = a 2'-deoxyribonucleoside 5'-diphosphate + ADP.
Identifier: GO:0047507
Parent terms: is a phosphotransferase activity, phosphate group as acceptor; is a nucleobase-containing compound kinase activity
Child terms with annotated genes: dTMP kinase activity (1); dCMP kinase activity (2)
